Gene list: PMC7773550-mmc4.xlsx-A-Table S3 A Differently Expressed Genes FC 1 5 P-Value 0 05 In Response To HyIL6 MSC Or HyIL6 MSC MSC
Species: Homo sapiens
Database: Enrichr library Rummagene transcription factors
Study: PMC7773550
Set type: gene sets mined from supplementary tables of open-access papers
Resource: https://rummagene.com/

Genes (19):
- SREBF1 (sterol regulatory element binding transcription factor 1)
- KRT1 (keratin 1)
- FAM171A1 (family with sequence similarity 171 member A1)
- JAK3 (Janus kinase 3)
- SOCS3 (suppressor of cytokine signaling 3)
- PARP9 (poly(ADP-ribose) polymerase family member 9)
- SOCS2 (suppressor of cytokine signaling 2)
- GAL3ST4 (galactose-3-O-sulfotransferase 4)
- PIM2 (Pim-2 proto-oncogene, serine/threonine kinase)
- COMMD3-BMI1 (COMMD3-BMI1 readthrough)
- COL18A1 (collagen type XVIII alpha 1 chain)
- CCL17 (C-C motif chemokine ligand 17)
- BCL3 (BCL3 transcription coactivator)
- BMI1 (BMI1 proto-oncogene, polycomb ring finger)
- BCL6 (BCL6 transcription repressor)
- MUC1 (mucin 1, cell surface associated)
- SBNO2 (strawberry notch homolog 2)
- FUOM (fucose mutarotase)
- DHRS3 (dehydrogenase/reductase 3)
